Organism: Homo sapiens
Source: Harmonizome dataset GeneSigDB Published Gene Signatures
Set type: PubMedID
Association: gene-PubMedID associations by PubMedID of publication reporting gene signature
Measurement: association by data aggregation

Genes (2141):
KAT2A, SLX1B, CTH, RPL28, NOAZFP, HSD17B10, TUBB6, ARID1A, EIF2S3, NDUFV2, PIF1, CNOT10, NT5C, UTF1, SIRPA, ZBTB25, HAT1, PCDH11X, ATP6V0A2, RFC5, RPL36AL, KNSTRN, PGAM1, KCTD2, PYCR1,
DSP, EDEM3, GMFB, FGR, RPL10A, FANCL, DBN1, TRIM33, HECTD1, KPNA4, ENOX2, ROR1, ATXN3, CHORDC1, HEATR6, HMG20A, PGGT1B, RHOT2, HSPA5, DSEL, GPR50, USP9Y, TGIF2, GSPT1, ENO1,
PYGL, TRAPPC13, MAP3K1, ATXN10, ZNF691, ABRACL, GRID2, TEX10, C18orf32, NUP205, MRPL28, AARS1, METTL14, DNAAF5, UPRT, VCL, KLHL7, RPL31, WARS2, FABP5, SOX1, CCDC197, CACHD1, HIC2, M6PR,
RANBP1, HMGN2, TNFAIP8, ATP5PD, PARP4, SCFD1, HMGB3, PRRC2C, CA14, WWP1, ANKRD13B, NBN, RASA1, POLR1E, RRP1B, TSC1, NMRK2, AGPAT4, NELFA, CCT5, ZMYM2, CDC14B, G2E3, PLGRKT, AQP9,
RPP30, CRLF1, ADAM12, POU4F2, DNAJC28, PTPRK, STRBP, ERCC6L, FXN, CBLC, SNRPD2, PERP, CEP192, NSD1, ZNF155, TGM6, AURKA, CDKN1B, NUCLEOLIN, CPSF4, ANKRD17, FADS2, IRF3, KIF4A, SIX4,
SMARCA4, XPO1, LIN28A, CDK8, IPO5, NSD2, EID3, NUCKS1, DNMT3A, GLO1, PSMA4, PAX1, DPH5, ELP1, UCHL5, RND3, CENPE, ZNF215, CKAP5, EXOSC3, SNRPF, RPL21, CCNB1, PLS1, MDK,
RPAP1, AMT, CTTNBP2, CDH20, NME2, SNX5, NPM3, MAL2, ZNF189, G0S2, UQCRH, RCN1, WDR1, ZNF266, PKN2, PIM1, KEL, RCN2, CPAP, EIF3B, ALAS2, RPL18, TTPA, GORASP2, LPCAT1,
UGP2, NECAB2, NUFIP2, LMNB2, GSAP, DCTPP1, NAA25, RPL34, ENTPD7, VAX2, TRPA1, TUBB, AP1AR, EIF3K, ITGB3BP, OGA, MAPRE1, TOMM22, ZNF398, USP46, AZI2, DNAJC13, FOXA3, TIGAR, MBIP,
KPNA2, ZNF695, SLC25A3, AHCYL1, PTGR1, KCNE2, PPAT, FANCD2, BAMBI, CREB3L3, RFX5, KIF2C, HPS1, HMGB2, DLGAP2, SH3D19, ARG2, PRKD2, SOCS6, FECH, PSMB1, SUPT16H, RABEP1, DNAJC2, IMPDH2,
DEFB121, RNMT, MAPK8, MYH10, PPFIA1, CCND1, EIF3C, GRM7, PPP4R3A, PDSS2, CNN3, CBX3, TRIM45, PROX2, B9D1, CRABP2, STXBP3, PSMD1, RPS29, PLK1, LIN37, ELOVL1, DNAJB5, RPLP0, RAB18,
UTP3, BPIFB4, PPP1CB, NUP133, TNNT1, DDX39B, SMC4, CD200, PTK2, ESRP2, NAE1, MTFP1, AFG3L2, CDH2, MLEC, EDEM2, NAT8, KLC1, COL9A1, ENPP4, LSM6, CILK1, MEST, ZNF606, RAD21,
RAB5A, SMS, SCD, THOC2, HTR1D, MRPS7, PNO1, PRMT5, TMEM131L, GUSB, KPNB1, UCP1, ST6GAL1, EXOC6, CHMP2A, ANP32A, HOXD13, BIRC5, MTARC1, NVL, TLE4, OTUD6B, TIMM9, CDK16, NUSAP1,
CIAO1, SLC35D2, NOP10, SERPINB9, NKTR, GCSH, CASP3, DCPS, PPP2R5E, YTHDF2, MAPK9, SIRT1, LIN7A, OCLN, DTL, ZNF302, PTPN13, PROSER1, BUB3, PPP2CA, CHAF1B, COL26A1, MTHFD2, CCT3, RPS24,
CYP19A1, LTBP1, NDUFS5, PLBD1, BCAS2, TTC27, RPL10, SKP2, FMO6P, LRRC59, TCOF1, FGF5, C9orf72, YWHAE, COG4, ZNF267, PAK1, STAU2, VAPB, GNB4, IGFBP2, NACA2, TRAF4, PTPN11, DNAJB11,
MAOA, BYSL, AGGF1, RGP1, TFCP2, OR51E2, NELL2, PDCL, ID1, PLK4, CCND2, TXN, API5, MAD2L2, TAS2R8, NDUFB11, ZNF107, ZNF195, MIS18A, CLTC, ERGIC2, NDE1, KLKB1, AFDN, TMEM258,
RPS16, IPO7, KPNA3, FRAT2, RAB25, TMEM126B, SLC39A7, RESF1, NPM1, SHROOM3, CYRIB, TMEM14C, UBE2C, AP2S1, DNAI7, ZNF280C, RPL29, HTATSF1, GIP, CHST6, TLK1, GCA, ORC2, RAB3B, CEP70,
ELOVL6, BICD1, MTHFD1, WDR55, NRP2, SERTAD1, EIF4E2, CYB5B, CHTF18, KIF20A, STAG1, RECQL, ACIN1, NLGN1, PDCD10, TFRC, NAP1L1, TIPIN, UBE2N, RBM34, XPOT, MRPL1, NXN, TACC3, SLC25A24,
CHM, GDI2, CNN2, IFNAR1, EPHA1, FUBP1, EDRF1, ZNF23, MYOZ3, MAP4K4, DLAT, WNT3, CCZ1B, KRT18, SP100, FOXD3, POLD3, MRPL39, CXCL6, GALNT3, CCKBR, PSMD7, NETO2, HOMER1, CTSC,
UBA3, STEAP3, DCP2, XRCC5, TFAP4, ARHGEF19, SACS, ZMAT4, CSTF2, TOMM40, KCNB2, TULP4, TTF2, RRP9, NES, RPL3, DTYMK, VAV3, IGF2BP3, CENPU, KRT19P2, NIN, MYL12A, ZCCHC8, MSH2,
DCAF17, GTF3C4, MRS2, JMJD6, TYR, ARHGEF16, RBBP7, SEC24B, DSN1, GPD1L, FBN2, UTP11, BRCC3, ETV1, ZMYM4, ZNF710, CPSF6, BET1, RPS27A, HNRNPAB, CACNG5, ZNF83, ESD, ATAD2, EFCAB14,
ATG3, TRO, PTTG2, DUS4L, NCKAP1, CDKAL1, HSPA14, ZNF207, POLR2K, NECAB1, MFGE8, AMBP, EIF3L, PRP4K, PPIAL4C, IFITM1, MTMR7, PPP2R3B, WDCP, GAPDH, FZD5, MRPS25, ERCC2, WDR18, NUDT5,
VILL, KLHL31, COL19A1, RFWD3, SNRPA1, PTPRH, GOLGB1, ATAD5, RAB9A, PTTG1, HLTF, IER2, DCAF13, RPA1, ADAM18, CHERP, RPS17, DONSON, CDK2AP1, PDP2, DCPH1, CCT4, DNTTIP2, EXOSC2, AADAT,
TAX1BP1, YTHDF3, ANKRD13C-DT, SDAD1, PLCB4, AKAP12, NASP, PIAS2, ATIC, WDR75, RPL14, TFB2M, UCN, CCT2, POLA1, ARMC9, RIOX1, SNF8, MAPK4, CEBPZ, CNTLN, TRIB1, TGFBI, COL5A2, FZD7,
PHF7, VAMP7, TNFRSF12A, C5orf22, POU4F3, EHMT2, TMEM186, CLDN7, RB1CC1, SOX21, ZWILCH, LYPLA2P1, PTPN3, FSCN1, GYG2, PRKY, EIF3M, NAV2, GLDC, ZFP64, EIF2B3, PMEL, POLE2, G3BP1, CNOT7,
DHX8, ECEL1, STK3, PAXBP1, SEPTIN7, GPC4, CTTNBP2NL, ERH, SLC5A6, INTS2, SLC35A5, IGDCC4, SALL2, HAPLN1, ZNF442, MBTD1, HMGCR, EXOSC7, NDUFAB1, ZNF222, TXNL1, CCNC, WNT5A, ELOVL5, PGGHG,
YES1, MAD2L1BP, SOX15, PTPRG, IKZF3, MID1, PLOD2, MASP1, LRRC42, CNMD, DIMT1, ANK2, MICAL1, CDK4, EIF3F, CEP68, PHB2, BORA, NDC80, ZBTB21, PTPRZ1, EFNB2, ABCE1, EEF1A1, BMPR1A,
CDT1, PABPC4, RPL13A, EMC2, ASMTL, RMI1, SERPINA4, RFX7, HNRNPF, TAF5, HSP90AB1, DMXL2, ZNF268, CDC123, ERC2, FSTL1, CEP55, SAMM50, SLC25A40, TAOK3, RNF138, CWC22, SLITRK4, NUP107, NIF3L1,
ATP2A2, SLBP, UBE2K, DPAGT1, COL8A1, MYL7, STX7, KHDRBS2, IL17F, COPS4, GDF3, GMDS, ACTC1, PMPCB, RPSA, ASPM, MCM10, CHST15, SFRP1, RBM39, SPRED1, SIRAL1, SCRN1, EXTL3, HNRNPR,
PIK3C2A, GPC3, OIP5, XKRY, PELI2, P3H1, TIA1, WDR11, DARS1, MIXL1, MUC3A, ZNF496, FZD10, CTNNA1, CHD8, EIF5A, HPS3, HDAC2, SC5D, SPCS2, LRRC47, CHD9, FUT9, ARFGEF1, BLMH,
SEC23IP, HEATR1, AQR, ARR3, BCL2L12, GCN1, SNRNP200, PTTG1IP, KYAT3, GLMN, C9orf40, SRD5A1, MATN2, PARPBP, NCAPG2, TFAP2A, JPT1, AEN, UBA1, ZC3H15, TOMM20, NCALD, TCTN3, PCNP, RPRM,
TOP3B, PRDX4, PSMA1, SPAG11B, GLA, MRPS18A, PANK2, GALNT12, THYN1, BRIX1, ADSL, SEC23A, BRWD1, BORCS8-MEF2B, RASSF8, GON4L, BMP2K, POLR1D, ATP4B, NARS2, COQ3, MRPL42, ELAVL2, CYFIP1, TOP1,
GCNT2, SLC16A2, SLC35A1, HSPA9, ACAT2, RPLP1, GSTP1, DSG2, EP400, MTRES1, YWHAZ, GFPT1, ATG5, EXOSC5, EIF4G2, ZNF257, TXLNG, DDX21, HNRNPH3, RAB40B, TGIF1, RPL6, SALL4, PAFAH1B3, CLMP,
PTGFRN, SDHAF3, ENPP1, ITSN2, EIF4G1, NMU, EBF2, RPL9, SRSF1, KNTC1, DDX3X, SLC35F2, SMG9, HEPH, ZNF3, CCAR1, CEP290, MED4, TPX2, MAEL, MYL11, CDCP1, RPS6KA3, SRI, ACTR2,
VIRMA, PAWR, CEP57, WDR33, HOXA3, TBC1D23, ATP5PO, MICB, SFMBT2, ADGRV1, GULP1, RBBP4, HSPA8, PPIL4, CTSV, INTS9, MN1, TROAP, RAB3GAP1, GAN, RPL3L, RFC3, RBM26, GUCY1A1, TENT4A,
VRTN, POLR3D, FZD8, TAF1D, COL18A1, MCM2, PGAP1, ILF2, MOCOS, OLA1, ATRX, TUT7, MCOLN3, PNMT, PRDX1, PHF20, SSBP1, BUB1, HAND1, OTUB2, CDC23, MRPS35, TRIAP1, U2SURP, TIMM21,
SLC4A1, PBX3, CHST8, GALNT7, MUTYH, NAA16, RAVER2, PFAS, NEK6, EFNA4, AHDC1, CTDSPL2, NR2F6, GALNT10, EXOC2, HEY2, H2AX, PSMD11, RAD50, TNMD, CSNK1A1, LUC7L3, SMC6, MED31, COL6A3,
ILF3, TCERG1, SHLD2, CHMP2B, IDH1, RACGAP1, NGLY1, TCEAL9, DUSP12, CLP1, SQLE, SLC1A7, H4C15, SLC38A1, HSBP1, DDX47, ADD2, AGTRAP, CAND1, HMGB1, ZNF684, ASNS, DHX36, REL, METTL9,
ATR, ALPL, KCNN2, RPS21, ACOXL, TBCE, MCM7, APEX1, NUDT21, FASTKD1, MAP3K11, USP24, MRPS28, PCDHAC2, HNRNPL, AP1G2, SALL3, LTN1, MORF4L1, RPL15, PARD6G, CKAP2, EXD3, ZXDC, STK24,
CPSF3, CDC7, MMS19, DCAF4L1, DUX4, VGLL4, RRN3, PDS5A, RBM25, ENSA, SACK1D, ATF4, TPST2, B4GALT2, ICE2, USP53, SUCLA2, PHF21A, GLI2, AKR1A1, ZNF254, HYCC1, SPTLC1, ATP6V1D, NOX3,
COA5, TCFL5, NOLC1, PDHB, XPO7, APEX2, HAUS6, GP1BA, INO80D, GBA1, CLIC1, TOP2B, PPCDC, ROBO1, NME1, ANKRD7, TCF7L1, COPB1, GTF2H3, MTERF3, NTHL1, MTMR2, PPP2R1B, CRMP1, SIKE1,
NSL1, CTPS2, ORC1, POC1A, ZBED4, PARP8, MYB, TGFB2, USP28, MFAP2, SLC13A4, SOX14, WDR19, IFNA16, GCNT3, ACTN3, WDR3, CDH1, CCDC121, VRK2, ASPHD1, UGGT1, ZNF217, SART3, MARS1,
ERCC8, FIG4, SRP54, RIF1, POU5F1, CLNS1A, RRS1, ECI2, LAPTM5, NOP56, GINS2, SPRR1B, DNM1L, RNGTT, FTSJ1, MCAT, KIF21A, MYO19, GNA13, ARHGAP5, PRG2, PSMC2, EDA2R, BBS9, PREP,
MAP4, AP5M1, CRLF3, SSRP1, ADAMTS6, PRKAG2, B3GNT7, EPHX3, SPATA6L, DNMT3B, POLR1C, LSM14A, POU2F2, GNL2, EIF5, THAP9, CD46, ARPP19, GCLC, HTATIP2, RNF167, UBXN2B, SEC13, TIMELESS, CCNL1,
IGSF1, EIF4A1, OXA1L, RPL18A, XRN2, STIL, ZNF607, PUDP, VTA1, MDH1, IL6ST, KRT8, LSM7, ITGB5, SUCO, TNFRSF10D, NOL11, DAB1, ATP5MF, POU2F1, ROCK1, ARIH1, PGM3, IDI1, CEP128,
RRM2, PRPF39, DLG1, ZNF614, SOX2, CARHSP1, MIR3187, ARMC8, DLC1, TRIP10, SNRPD1, ADAM19, HMGN3, GRAMD1A, PUS7, BLOC1S4, MSH5, ITGA2B, PODXL, TTC19, RAB26, FOSL1, PGM2, MAP3K4, WDR62,
CALU, ZFR, ITGA4, GALNT1, ATF1, TUB, PCGF2, MTAP, KDM2B, PCDHB3, ARL14, KHDRBS1, RHCE, LSM2, WASHC2C, DRAP1, POLR2F, OR51A1P, RARS1, ARID2, GPR176, IGF2BP2, KRT81, TCEA1, MAPRE2,
IL22RA1, FGB, MED1, TOM1L1, TBC1D31, REXO2, LMAN1, SMC2, TFPI2, PAXIP1, ZSCAN16, FANCI, MYC, NOP16, KLF10, PALD1, HARS2, SRSF10, INTU, COPS6, HDGF, FRAS1, PDHA1, CHST10, NFE2,
CSE1L, COL1A2, CBX1, HMBS, NEDD4, PTGES3, EIF3H, SCAF11, MAN2A1, CBR4, IRF7, LARP7, ZMYM1, COPS3, ARID1B, CD2AP, SNRPN, LEFTY2, LIG3, EXOC4, TEDC2, BMF, PANK3, ZNF146, LARS1,
ANLN, NEMP1, ANK3, UACA, GRK5, INAVA, VENTX, ALG6, OR10H1, ARF6, TSPAN6, LYPLA2, SLC26A6, PRDM14, DDX1, HMGCS1, MAP4K3, RIMKLB, PHF20L1, COL4A1, KHDC4, SYN3, RTCB, CSDE1, NREP,
PSMA2, POLR2G, PTK7, BCAT1, FOXL1, CCDC93, RPL35, TNIK, TAF7, OXSR1, THOC7, DNAJC16, CLDN9, MAGED1, DDX50, ADAM10, ZBTB14, PRDX6, PDCD2, LMAN2, ZNF7, PRPS1, SPAG9, SERPINH1, MRPL40,
DNAJC8, PPP1CA, KIF20B, DEXI, UBXN4, ANAPC5, ELP4, TNPO3, CPSF7, GNA11, TRMT1, HACD1, ALDH18A1, RPL24, WDR12, CNKSR1, ANKRD1, RPS3A, DUSP4, SNAP29, ZNF24, RCBTB1, ACLY, PFKFB3, CCDC74B,
PDIA6, HDLBP, PARM1, CYP26A1, PREX2, STC1, PDPN, PPA1, TMSB4X, TERF1, OLFML3, ARID3A, EHHADH, BCAR3, PHC1, ALDH7A1, WAPL, ERP29, EIF4EBP1, ZCCHC17, CNIH4, OSBPL9, RCC1, SS18L2, ELP2,
XPO5, AKT1, ZNF317, TDP2, IER3, CDH3, IL36B, KIAA1586, VPS8, FGF2, SLC6A15, GDF11, ACTA1, IL1RAPL1, COL6A1, KARS1, PDCD11, ELAVL4, XPO4, HNRNPU, EPC2, FUT8, TMEM167A, WASHC4, CDK5RAP2,
FBL, ACSS3, EDIL3, SIX3, APBB2, TFAP2C, MRE11, COP1, PTRH2, NDUFA12, ZNF74, SMYD3, GSPT2, NUP85, PAK3, NAMPT, FNDC3B, SULT1A4, ENY2, TPT1, MYO1E, BTAF1, CRABP1, HAUS4, OPRD1,
HHIP, PAPSS1, LAG3, COPB2, SERF1A, ADCY8, EEF1G, PITX2, WWC2, YLPM1, INPP5F, N4BP1, CUL2, SLC39A2, NR5A2, E2F3, GNRH2, XRCC3, EIF5B, ZIC3, CCL17, CDYL, SSB, JMJD1C, KCMF1,
EIF2B1, TPI1, F7, ZNF219, ARHGAP12, VASH2, PGAP2, GFPT2, PGD, RPRD1A, SDCCAG8, ACSL3, FBXO22, LYPLA1, NEXMIF, MTMR4, SRPX2, FOXM1, ZNF117, TUSC3, HSPA4, ZCCHC10, KLRC1, NDUFS4, SLTM,
TNC, IFT80, STIP1, ANXA5, TRA2A, POSTN, MRPL19, DUSP6, RGS17, RPF1, TMEFF1, ZNF880, RBP3, PDK1, MAP7D3, AP1M2, MMP1, KRTAP1-1, UNG, LAMB1, POLI, RPS5, POLG2, PTBP1, HOXC9,
ARL5B, MOB1B, EDAR, GPATCH2L, MOB1A, GRB7, JADE3, ARMC1, NAA50, RRP15, KNOP1, ERI1, FIGNL1, RPAP3, PITPNC1, ME2, RPL19, EEF1B2, DHX35, MRPS31, SEC11A, ADK, CAPZA1, DGKQ, SH3BP4,
CDCA4, GPR143, NBR2, STAMBP, PHGDH, FOXO3B, POLD2, TFB1M, FEM1B, MYEF2, TDP1, ANP32CP, DNAH11, GREM1, PSMB2, TK1, WDR43, FUBP3, ALCAM, CENPF, CKS2, CNTNAP2, PLCB3, SLC25A13, HDAC8,
MSH6, RPL12, AURKB, RPS3, SUB1, SEC24A, EIF4EBP2, LRP8, EHMT1, TBCD, CDX2, SHMT2, SET, WSB1, UTP6, HSP90AA1, CCNB2, RNASEH2A, SLC25A6, RNF20, CASK, CHST11, TMEM69, ITSN1, RAB28,
IWS1, RALGPS2, COL23A1, FN1, EIF3E, PCF11, RPL7, UQCRB, HROB, NUP37, DENND10, BTNL8, MAP3K13, CTBP2, COL20A1, MRPL23, PDAP1, RPA3, SIRT6, EXOSC9, TFAM, PRKAB2, SCG2, TMX1, TRMT10C,
PIMREG, NDN, POGK, RPL38, LRCH2, CDK1, PNPLA8, PXDN, NUS1, PTPN2, MRPL32, PRPF40A, RADIL, FAM30A, NPEPPS, CHML, ZBTB3, LINC00474, TGM5, SPAST, HIF1A, ZNF827, INTS13, PRICKLE4, PSIP1,
PPIA, KIAA1549, GSTCD, VDAC2, ZNF71, CDK2, SPC25, FOXD1, PEMT, SNX24, UHRF2, NCBP3, TRAPPC11, UBA6, LSR, USO1, USP10, DDOST, NCBP2, TRAP1, FZR1, DNAJB6, FASTKD4, BMS1, MRPL15,
PROM1, PHIP, SFRP2, B4GALT4, KRT37, MAZ, IDO1, EPCAM, SHC1P1, STX3, GALNT13, CLDN14, CSRP2, HNRNPA1, NEIL3, S100A4, ATM, ENAH, EPN1, AIMP1, TRMT11, SIX6, CAAP1, BIRC6, AP4M1,
MRPL50, COCH, NHP2, MXRA7, POLR3E, MYBL2, CKS1B, KLK8, NCK1, SMARCAD1, SUGT1, STIM1, TAF9, LPAR4, PDGFA, GORAB, PSMB5, AGTPBP1, FKBP1B, ELOC, ADNP, POLR1H, MCM5, NRBP2, BCOR,
CERT1, RIOK2, ENTREP1, FGF4, IMMT, TIAL1, H2AZ2, ARHGAP21, CENPH, CTR9, ARMCX5, PSMC6, MTOR, ATP1B3, PPP1R8, VANGL2, MIMS2, CD59, MRPL35, SMC1A, LRRN1, UBE2T, HIKESHI, ZNF35, RPS19,
TACO1, TBL2, CBX2, NANOG, GJA1, CDA, DAP3, C2CD5, ZIC2, VAT1L, MIS18BP1, PIK3CB, MYRIP, SLC7A5, CDV3, MC2R, ANKRD10, CER1, CCT8L2, LGALS12, RHEB, WDFY1, PFN1, TUT4, CEND1,
DLG5, SEMA6A, IKZF2, ZNF638, CDC25C, KCNMA1, GLTP, NCAPD3, PUM3, TMEM135, NIPSNAP1, EAPP, SMUG1, NUP160, MNAT1, MALT1, IARS2, RPS23, CAPN1, PMF1, FKBP10, LEFTY1, SNW1, KDM4B, HAS2,
PGK1, GAL, REG1B, STRAP, NARS1, TMPO, ABCG8, BLTP1, DDX31, RPS9, DLEU1, RPP40, SNRPB, USP39, CYP11B2, STX6, TGS1, NAPG, TALDO1, NUDC, ERLIN1, YEATS2, PAPPA2, BAHD1, IQGAP1,
SEM1, FZD3, ZNF12, SNX6, FNTA, PNPO, RAD51AP1, RABGGTB, OSTC, PCNA, DDX55, HSPD1, TARDBP, MTREX, FERMT1, NUP50, ELOA, NUP155, KDM4A, PSMB3, DPP3, ZXDA, METAP1, UBA5, SUMO1,
NME4, MPZL2, FIRRM, TFAP2D, GTF2IRD1, MARCHF7, COX7B, CWC15, TUBA1B, SMARCD1, LDHB, ZNF334, MMP15, ID3, MYL4, CHAF1A, ZMYM3, RBM11, PIR, ZHX2, GART, CXADR, MRPS27, DLG3, LCK,
FUT4, AIDA, PCDHB2, TNRC6A, DCLRE1A, SPAG5, DDX11, EPHA7, ERMAP, GOLM1, BEND3, PARN, IVNS1ABP, TEAD4, TNPO1, RAD18, SERBP1, EIF4H, LAPTM4B, IFT81, MAIP1, DDX27, DLGAP5, RPS18, DPYSL2,
NEDD4L, NIPSNAP2, EIF4A2, RPP25, CENPK, PDIA3, CCT8, SAR1A, RSF1, RBMX, MIPEP, BLOC1S1, KCNH1, APTX, TNFRSF10B, C3orf52, WDR74, RND2, COL12A1, GMNN, GHSR, IMPA1, ESF1, KIAA1328, SNRPA,
ZNF322P1, GPR21, ADRB2, CHD1, AFP, LGI1, PIP, IRAK2, RAD54B, MRPL37, RPS27, ANKRA2, PAM16, PEX1, ZNF134, HCCS, DST, DDX46, SMO, MRPL30, PLEKHG2, CPE, SLC1A5, PPWD1, SLC16A1,
PA2G4, HSP90B1, UTP14C, EML4, ARHGEF18, DDX28, DDX10, ZNG1B, PNISR, FAM120C, F2RL1, FGFR1, MAGOH, HNRNPC, TNFRSF8, ITGAV, UNC45A, ZNF277, SRSF7, ACVR2B, TAS2R5, ZFPM2, SLC39A10, SRP72, ENTPD2,
PPIL1, GGCT, FOCAD, SIX1, MATR3, ANKRD12, ATP11A, MACROH2A2, PPOX, TARBP2, GPR160, GDF15, TUBB2A, HMMR, RSL24D1, LMAN1L, ZFAND1, ZC3H13, RBM28, LYRM4, NSMCE4A, SLC7A4, SLC75A1, AGK, PJA1,
UBE2D1, SH3PXD2B, CDC20, PSMB7, GRHL2, RAI14, MMP13, LRIG2, MMD, MRPS2, UBE2E3, MAB21L2, USP1, ADA, THUMPD1, IKZF5, PAK1IP1, IQGAP2, BTNL3, SCYL2, TMEM54, ADGRG2, DHX29, IBTK, ARAP3,
CCDC14, SPCS3, FEN1, XRCC6, AGPS, NCR2, MCM4, IRF2BPL, POLR3G, FRA10AC1, CDCA3, CLDN6, GCFC2, TKT, SEPHS1, CLINT1, CPNE1, PSME4, EEF1E1, DPPA4, EIF3D, MTF2, BZW2, DKC1, FBXO5,
BOP1, RPS4X, TBCA, FKBP4, IFRD1, FSD1, PRKCI, SEC61A1, FBXL17, SLAIN2, CPOX, TPP2, PSMA3, KCNQ5, CCDC90B, P4HB, PWP1, FKBP3, EIF2S1, JADE1, GABRB1, IGDCC3, TRDMT1, KIF22, NWD2,
SEMA5B, PRMT1, FBXO21, TGM3, MAPKAPK5, VBP1, INTS8, MFAP1, PRSS8, LRRC20, TMED2, H3C12, ZNF135, RARRES2, PUS1, HMGA1, ST18, NUDT1, FOXD2, RBM47, SRGAP2, PRKDC, FXYD5, PLA2G3, PSMB6,
PPP1R3B, ARL4D, GPN3, UFL1, HELLS, NUDT2, HACE1, ADGRL2, DDB2, ASF1A, NUP93, IGF2BP1, TRIP13, NPAS1, SMAP1, SUMO2, CEBPG, MAK16, VEZT, ACTL6A, PRKX, NIPBL, PELI1, FASN, SOCS2,
SCAMP1, UHRF1, OBI1, ZDHHC17, IGKV2OR22-4, ADAM23, SP4, AMPD1, CCDC88A, MAPKAP1, TRIM28, FGF13, QPRT, AK5, LTB, EPRS1, YARS1, GPN1, CD9, EZH2, POT1, TXNDC16, FOXO4, CHD1L, PIGK,
DBNDD1, CHST4, GTF2I, COL4A5, RPS13, MIF, PANX1, GARS1, CENPA, BMP7, SLC25A10, ACP1, EOMES, USP13, PSMD13, FUS, AMMECR1, SREK1, SLC25A5, IGSF3, DIDO1, NDUFAF4, GNPAT, CAMKMT, FNBP1L,
MCM3, SMARCE1, CNOT2, DRD3, RBBP6, GABRA1, MGST1, TRIM16, TYMSOS, EIF3J, PCCA, AGL, VCP, CARS1, ZNF43, SUCLG2, RYR1, SCN5A, EFL1, KMT2C, SLC41A3, CS, SLC39A14, ITM2C, RTTN,
ASNSD1, CAPN7, ADH5, FXR1, ANGPTL1, PTPN12, RCC2, PRODH, GPC6, FBXO11, PYGB, PBRM1, ACAP2, ALOX15, PSMD5, SALL1, GOLGA4, GNL3, AKAP9, KIF13A, TTC4, FANCG, RAB8B, SENP6, METTL5,
LGR4, P3H3, PALS1, RBM27, COA4, PLEKHJ1, RPL23A, SLC38A2, TBL1XR1, FLAD1, FAT1, POMP, PIM2, RPL35A, MRPL11, KIF14

Gene list: 16207381-Table1Sb
Study: PMID:16207381
Link: http://genesigdb.org/genesigdb/signaturedetail.jsp?signatureId=16207381-Table1Sb
